microRNA set: negative regulation of chemokine biosynthetic process
Species: Homo sapiens
Database: miEAA, miRPathDB GO Biological process mature

microRNAs (1):
hsa-miR-149-5p
